# Blastomycosis

Organism: Homo sapiens
Source: Harmonizome dataset DISEASES Text-mining Gene-Disease Association Evidence Scores 2025
Set type: disease
Association: gene-disease associations from automated text-mining of biomedical literature
Measurement: association by text-mining

A primary systemic mycosis that results_in a systemic fungal infection, has_material_basis_in Blastomyces dermatitidis, transmitted_by airborne spores and has_symptom skin lesions, has_symptom lung lesions and has_symptom pleural thickening. (Human Disease Ontology, DOID_12663)

Genes (103):
- CLEC6A (C-type lectin domain containing 6A)
- CLEC7A (C-type lectin domain containing 7A)
- CD4 (CD4 molecule)
- CARD9 (caspase recruitment domain family member 9)
- CLEC4D (C-type lectin domain family 4 member D)
- CLEC4E (C-type lectin domain family 4 member E)
- CYP51A1 (cytochrome P450 family 51 subfamily A member 1)
- IFNG (interferon gamma)
- KCNB1 (potassium voltage-gated channel subfamily B member 1)
- IL17A (interleukin 17A)
- TNF (tumor necrosis factor)
- CD8A (CD8 subunit alpha)
- CRP (C-reactive protein)
- ERV3-1 (endogenous retrovirus group 3 member 1, envelope)
- ERVFRD-1 (endogenous retrovirus group FRD member 1, envelope)
- CSF2 (colony stimulating factor 2)
- CABP1 (calcium binding protein 1)
- PIGW (phosphatidylinositol glycan anchor biosynthesis class W)
- ERVW-1 (endogenous retrovirus group W member 1, envelope)
- EMB (embigin)
- ALB (albumin)
- GPR85 (G protein-coupled receptor 85)
- IL6 (interleukin 6)
- CANX (calnexin)
- RABAC1 (Rab acceptor 1)
- GATA2 (GATA binding protein 2)
- SYK (spleen associated tyrosine kinase)
- IL17RA (interleukin 17 receptor A)
- MYD88 (MYD88 innate immune signal transduction adaptor)
- IL4 (interleukin 4)
- IL1B (interleukin 1 beta)
- IL1A (interleukin 1 alpha)
- CYP3A4 (cytochrome P450 family 3 subfamily A member 4)
- IL17RC (interleukin 17 receptor C)
- IL12RB1 (interleukin 12 receptor subunit beta 1)
- IL10 (interleukin 10)
- PRTN3 (proteinase 3)
- CD209 (CD209 molecule)
- AMN1 (antagonist of mitotic exit network 1 homolog)
- CYP2C19 (cytochrome P450 family 2 subfamily C member 19)
- CD40LG (CD40 ligand)
- HSPD1 (heat shock protein family D (Hsp60) member 1)
- CLEC1A (C-type lectin domain family 1 member A)
- ZNF341 (zinc finger protein 341)
- CCR6 (C-C motif chemokine receptor 6)
- CCRL2 (C-C motif chemokine receptor like 2)
- IL2 (interleukin 2)
- PPIG (peptidylprolyl isomerase G)
- PEX19 (peroxisomal biogenesis factor 19)
- ATP12A (ATPase H+/K+ transporting non-gastric alpha2 subunit)
- ATP4A (ATPase H+/K+ transporting subunit alpha)
- FCER1G (Fc epsilon receptor Ig)
- MALT1 (MALT1 paracaspase)
- TLR2 (toll like receptor 2)
- IFNGR1 (interferon gamma receptor 1)
- AIRE (autoimmune regulator)
- IL22 (interleukin 22)
- STAT1 (signal transducer and activator of transcription 1)
- BCL10 (BCL10 immune signaling adaptor)
- MPO (myeloperoxidase)
- CD101 (CD101 molecule)
- CCR2 (C-C motif chemokine receptor 2)
- NCF4 (neutrophil cytosolic factor 4)
- GPT (glutamic--pyruvic transaminase)
- CD40 (CD40 molecule)
- IL17F (interleukin 17F)
- IL1R1 (interleukin 1 receptor type 1)
- NXT2 (nuclear transport factor 2 like export factor 2)
- DHODH (dihydroorotate dehydrogenase (quinone))
- ACE (angiotensin I converting enzyme)
- DOCK8 (dedicator of cytokinesis 8)
- ZNF2 (zinc finger protein 2)
- PNRC1 (proline rich nuclear receptor coactivator 1)
- TLR4 (toll like receptor 4)
- CD28 (CD28 molecule)
- DSG1 (desmoglein 1)
- HTN3 (histatin 3)
- CD207 (CD207 molecule)
- RORC (RAR related orphan receptor C)
- LTF (lactotransferrin)
- CD52 (CD52 molecule)
- IL5 (interleukin 5)
- GC (GC vitamin D binding protein)
- TLR9 (toll like receptor 9)
- SQLE (squalene epoxidase)
- ITGB2 (integrin subunit beta 2)
- CXCL2 (C-X-C motif chemokine ligand 2)
- SLA2 (Src like adaptor 2)
- PRF1 (perforin 1)
- ICAM3 (intercellular adhesion molecule 3)
- CHIT1 (chitinase 1)
- ITGAX (integrin subunit alpha X)
- CD80 (CD80 molecule)
- TGFB1 (transforming growth factor beta 1)
- ITGAM (integrin subunit alpha M)
- PGM3 (phosphoglucomutase 3)
- POMC (proopiomelanocortin)
- CXCL8 (C-X-C motif chemokine ligand 8)
- KIAA0753 (KIAA0753)
- CXCL1 (C-X-C motif chemokine ligand 1)
- NELFCD (negative elongation factor complex member C/D)
- CXCR3 (C-X-C motif chemokine receptor 3)
- GZMK (granzyme K)
